# striated muscle tissue development (GO:0014706)

Organism: Drosophila melanogaster
Source: FlyEnrichr library GO Biological Process GeneRIF
Set type: genes linked to the term through PubMed papers that mention both

Genes (9):
mib2, Mmp1, CanA1, mir-305, hpo, foxo, aop, Dscam1, Mmp2
